Disease: Miura type epiphyseal chondrodysplasia
Species: Homo sapiens
Database: Rat Genome Database disease ontology annotations
Description: A bone developmental disease characterized by tall stature, scoliosis and macrodactyly of the great toes that has material basis in heterozygous mutation in the NPR2 gene on chromosome 9p13.
Identifier: DOID:0070316
Synonyms: ECDM; Miura type of epiphyseal chondrodysplasia; tall stature-scoliosis-macrodactyly of the great toes syndrome; tall stature-scoliosis-macrodactyly of the halluces syndrome
Parent terms: is a autosomal dominant disease; is a bone development disease; is a osteochondrodysplasia
Evidence codes: IAGP association of genotype and phenotype

Genes annotated directly (1):
- NPR2 (natriuretic peptide receptor 2): IAGP from ClinVar; IAGP from OMIM; IAGP from ClinVar PMID:15146390; 5 more
